NDST1
Homo sapiens, miEAA, NPInter mature

microRNAs (15):
hsa-miR-138-2-3p, hsa-miR-140-3p, hsa-miR-193b-3p, hsa-miR-200b-3p, hsa-miR-200c-3p, hsa-miR-29a-3p, hsa-miR-29b-2-5p, hsa-miR-29c-3p, hsa-miR-3125, hsa-miR-331-3p, hsa-miR-429, hsa-miR-548s, hsa-miR-670-5p, hsa-miR-874-3p, hsa-miR-885-3p
